Organism: Mus musculus
Source: MSigDB 2026.2.Mm, GO biological process

Members (9):
Ascl1, Dbx1, Dll4, Dmrt3, Foxn4, Lhx3, Nkx2-2, Shh, Sox1

Gene list: GOBP_CELL_FATE_COMMITMENT_INVOLVED_IN_PATTERN_SPECIFICATION
cell fate commitment involved in pattern specification
Exact source: GO:0060581
